# autosomal dominant intellectual developmental disorder 38

Organism: Caenorhabditis elegans
Source: Alliance of Genome Resources disease annotations
Evidence codes: IEA electronic annotation

An autosomal dominant intellectual developmental disorder that has material basis in an autosomal dominant mutation of the EEF1A2 gene on chromosome 20q13.33.

Associated genes (2):
- eef-1A.1 (Elongation factor 1-alpha): implicated via orthology, IEA based on EEF1A2 (Hsa), Eef1a2 (Mmu)
- eef-1A.2 (Elongation factor 1-alpha): implicated via orthology, IEA based on EEF1A2 (Hsa), Eef1a2 (Mmu)

Identifier: DOID:0070068
Synonyms: autosomal dominant mental retardation 38; autosomal dominant non-syndromic intellectual disability 38; INTELLECTUAL DISABILITY, AUTOSOMAL DOMINANT 38; MRD38; PRELDS; psychomotor retardation, epilepsy, and language disability syndrome
Parent terms: is a autosomal dominant intellectual developmental disorder
